Organism: Saccharomyces cerevisiae S288C
Source: Saccharomyces Genome Database phenotype annotations

Genes whose perturbation gives this phenotype (3):
- MEU1 (S-methyl-5-thioadenosine phosphorylase): null, classical genetics, decreased abundance of ergosterol ester PMID:37301365
- NEM1 (Nem1-Spo7 phosphatase catalytic subunit NEM1): null, classical genetics PMID:34617598
- FAS1 (tetrafunctional fatty acid synthase subunit FAS1): null, classical genetics PMID:10341423

Phenotype: chemical compound accumulation: decreased (ergosteryl ester)
Parent terms: is a chemical compound accumulation: decreased
